GO term: iron import into cell
Species: Candida albicans SC5314
Database: Gene Ontology annotations
Description: The directed movement of iron ions from outside of a cell into the cytoplasmic compartment. This may occur via transport across the plasma membrane or via endocytosis.
Identifier: GO:0033212
Parent terms: is a iron ion transport; is a intracellular iron ion homeostasis; is a establishment of localization in cell
Child terms with annotated genes: iron ion import across plasma membrane (8); heme import into cell (3); siderophore-dependent iron import pathway (1)
Aspect: biological process
Evidence codes: IBA biological aspect of ancestor; IMP mutant phenotype

Genes annotated directly (4):
- CAALFM_C109780CA (putative ferric-chelate reductase): involved in, IBA
- CAALFM_C203530WA (putative metalloreductase): involved in, IBA
- FRP2 (Frp2p): involved in, IBA
- IRF1: acts upstream of or within, IMP PMID:36004328

Further genes annotated to more specific terms (10):
- ALS3 (adhesin ALS3)
- FET3 (ferroxidase)
- FET31 (Fet31p)
- FET33 (putative oxidoreductase)
- FET34 (ferroxidase)
- FET99 (Fet99p)
- FRP1 (Frp1p)
- FTR1 (high-affinity iron permease)
- SIT1 (siderophore transporter)
- ZCF20 (Zcf20p)
